# GO0032590 dendrite membrane

Organism: Homo sapiens
Source: miEAA, miRWalk GO mature

microRNAs (8):
- hsa-miR-16-5p
- hsa-miR-335-5p
- hsa-miR-744-5p
- hsa-miR-374b-5p
- hsa-miR-103a-3p
- hsa-miR-155-5p
- hsa-miR-192-5p
- hsa-miR-26b-5p
